protein deubiquitination
Mus musculus, Gene Ontology annotations

The removal of one or more ubiquitin groups from a protein.

Identifier: GO:0016579
Synonyms: deubiquitination; protein deubiquitinylation; protein deubiquitylation
Parent terms: is a protein modification by small protein removal
Child terms with annotated genes: monoubiquitinated protein deubiquitination (9); protein K29-linked deubiquitination (4); protein K11-linked deubiquitination (11); protein K6-linked deubiquitination (3); protein K63-linked deubiquitination (27); protein K48-linked deubiquitination (28); protein deubiquitination involved in ubiquitin-dependent protein catabolic process (6); protein linear deubiquitination (4); protein K27-linked deubiquitination (4); protein K33-linked deubiquitination (9)
Aspect: biological process
Evidence codes: IC inferred by curator; IDA direct assay; IEA electronic annotation; IMP mutant phenotype; ISA sequence alignment; ISO sequence orthology; ISS sequence or structural similarity

Genes annotated directly (34):
- Usp17lc (ubiquitin specific peptidase 17-like C): acts upstream of or within, IDA PMID:8995226 | involved in, IEA
- Josd2 (Josephin domain containing 2): acts upstream of or within, IDA PMID:23625928; IMP (has input Atp2a2) PMID:39195964 | involved in, IEA; ISO
- Usp50 (ubiquitin specific peptidase 50): acts upstream of or within, ISO (has input UniProtKB:Q9ULZ3) PMID:28094437 | involved in, IEA
- Otud5 (OTU domain containing 5): acts upstream of or within, ISO PMID:22245969
- Usp22 (ubiquitin specific peptidase 22): acts upstream of or within, IDA PMID:16378762 | involved in, IEA; ISO
- Zc3h12a (zinc finger CCCH type containing 12A): involved in, ISS; IEA; ISO
- Stambp (STAM binding protein): acts upstream of or within, IMP (occurs in brain) PMID:21531206; ISO PMID:18388320 | involved in, IEA
- Vcpip1 (valosin containing protein (p97)/p47 complex interacting protein 1): involved in, ISS; ISO
- Usp2 (ubiquitin specific peptidase 2): involved in, IMP PMID:23213472; IEA; ISO
- Usp17ld (ubiquitin specific peptidase 17-like D): acts upstream of or within, IC PMID:11468161 | involved in, IEA
- Usp45 (ubiquitin specific petidase 45): acts upstream of or within, ISO PMID:25538220 | involved in, IEA
- Usp8 (ubiquitin specific peptidase 8): acts upstream of or within, IDA PMID:15342353; ISO | involved in, IMP PMID:15314180; IDA PMID:16120644; IDA PMID:16771824; IEA; 1 more
- Usp30 (ubiquitin specific peptidase 30): involved in, IMP PMID:24513856; IEA; ISO
- Otud6b (OTU domain containing 6B): involved in, ISS; IEA; ISO
- Cyld (CYLD lysine 63 deubiquitinase): acts upstream of or within, IMP (occurs in fibroblast) PMID:22037414 | involved in, IDA PMID:29291351; IEA; ISO
- Usp17lb (ubiquitin specific peptidase 17-like B): acts upstream of or within, IDA PMID:14583620 | involved in, IEA
- Bap1 (Brca1 associated protein 1): acts upstream of or within, ISO PMID:9528852 | involved in, ISS; IEA; ISO
- Uchl3 (ubiquitin carboxyl-terminal esterase L3 (ubiquitin thiolesterase)): acts upstream of or within, IDA PMID:26609154; ISA PMID:10713173 | involved in, IEA; ISO
- Usp36 (ubiquitin specific peptidase 36): involved in, IMP PMID:29273634; IEA; ISS; ISO
- Josd1 (Josephin domain containing 1): acts upstream of or within, IDA PMID:23625928 | involved in, IEA
- Usp15 (ubiquitin specific peptidase 15): involved in, IMP PMID:32101751; IEA; ISS; ISO
- Kdf1 (keratinocyte differentiation factor 1): acts upstream of or within, IMP (has input Chuk) PMID:32239614
- Otud7b (OTU domain containing 7B): acts upstream of or within, IDA PMID:12682062
- Usp17le (ubiquitin specific peptidase 17-like E): acts upstream of or within, IDA PMID:8995226 | involved in, IEA; ISS
- Usp27x (ubiquitin specific peptidase 27, X chromosome): involved in, IDA PMID:27013495; IEA
- Usp46 (ubiquitin specific peptidase 46): acts upstream of or within, IDA PMID:26811477; ISO PMID:26811477 | involved in, IEA; ISS; ISO
- Usp17la (ubiquitin specific peptidase 17-like A): acts upstream of or within, IDA PMID:8622927 | involved in, IEA
- Usp12 (ubiquitin specific peptidase 12): acts upstream of or within, IDA PMID:26811477; ISO PMID:26811477 | involved in, IEA; ISS; ISO
- Tnfaip3 (tumor necrosis factor, alpha-induced protein 3): involved in, IDA PMID:18342009
- Otub1 (OTU domain, ubiquitin aldehyde binding 1): acts upstream of or within, ISO PMID:26811477 | involved in, IEA; ISS; ISO
- Uchl1 (ubiquitin carboxy-terminal hydrolase L1): involved in, ISS; ISO
- Usp7 (ubiquitin specific peptidase 7): involved in, IDA PMID:21268065; IEA; ISS; ISO
- Usp42 (ubiquitin specific peptidase 42): involved in, IDA PMID:16904385; IEA
- Usp9x (ubiquitin specific peptidase 9, X chromosome): involved in, IMP (has input Marchf7) PMID:18410486; IEA; ISS; ISO

Genes annotated directly: acts upstream of or within, ISO (4):
Cdc20, Cdk1, Src, Srms

Genes annotated directly: involved in, IEA; ISO (8):
- G3bp1 (G3BP stress granule assembly factor 1)
- Otud3 (OTU domain containing 3)
- Uchl4 (ubiquitin carboxyl-terminal esterase L4)
- Usp21 (ubiquitin specific peptidase 21)
- Usp25 (ubiquitin specific peptidase 25)
- Usp44 (ubiquitin specific peptidase 44)
- Usp49 (ubiquitin specific peptidase 49)
- Zranb1 (zinc finger, RAN-binding domain containing 1)

Genes annotated directly: involved in, IEA (25):
- Atxn3 (ataxin 3)
- Otud7a (OTU domain containing 7A)
- Stambpl1 (STAM binding protein like 1)
- Usp13 (ubiquitin specific peptidase 13 (isopeptidase T-3))
- Usp14 (ubiquitin specific peptidase 14)
- Usp16 (ubiquitin specific peptidase 16)
- Usp18 (ubiquitin specific peptidase 18)
- Usp24 (ubiquitin specific peptidase 24)
- Usp26 (ubiquitin specific peptidase 26)
- Usp29 (ubiquitin specific peptidase 29)
- Usp3 (ubiquitin specific peptidase 3)
- Usp31 (ubiquitin specific peptidase 31)
- Usp32 (ubiquitin specific peptidase 32)
- Usp34 (ubiquitin specific peptidase 34)
- Usp35 (ubiquitin specific peptidase 35)
- Usp38 (ubiquitin specific peptidase 38)
- Usp39 (ubiquitin specific peptidase 39)
- Usp40 (ubiquitin specific peptidase 40)
- Usp43 (ubiquitin specific peptidase 43)
- Usp47 (ubiquitin specific peptidase 47)
- Usp48 (ubiquitin specific peptidase 48)
- Usp5 (ubiquitin specific peptidase 5 (isopeptidase T))
- Usp51 (ubiquitin specific protease 51)
- Usp54 (ubiquitin specific peptidase 54)
- Usp9y (ubiquitin specific peptidase 9, Y chromosome)

Genes annotated directly: involved in, IEA; ISS; ISO (11):
- Otub2 (OTU domain, ubiquitin aldehyde binding 2)
- Uchl5 (ubiquitin carboxyl-terminal esterase L5)
- Usp1 (ubiquitin specific peptidase 1)
- Usp10 (ubiquitin specific peptidase 10)
- Usp11 (ubiquitin specific peptidase 11)
- Usp19 (ubiquitin specific peptidase 19)
- Usp20 (ubiquitin specific peptidase 20)
- Usp28 (ubiquitin specific peptidase 28)
- Usp33 (ubiquitin specific peptidase 33)
- Usp37 (ubiquitin specific peptidase 37)
- Usp4 (ubiquitin specific peptidase 4)

Shown not to apply (2):
- Otulinl (OTU deubiquitinase with linear linkage specificity like)
- Usp53 (ubiquitin specific peptidase 53): acts upstream of or within, IDA PMID:26609154

Further genes annotated to more specific terms (21):
Abraxas2, Brcc3, Brcc3dc, Crebbp, Mindy3, Mindy4, Nlrp4a, Nlrp4b, Nlrp4c, Nlrp4e, Nlrp4f, Otud1, Otud4, Otud6a, Otulin, Otulinl, Psmd14, Shmt2, Spata2, Trim14, Yod1
